# impaired fertilization

Organism: Mus musculus
Source: Mouse Genome Informatics, Mammalian Phenotype annotations of single-gene genotypes

defect or reduced ability in the process beginning with penetration of the secondary oocyte by the spermatozoon and completed by fusion of the male and female pronuclei

Genes whose perturbation gives this phenotype (128):
- Lrrc23 (leucine rich repeat containing 23): Lrrc23<em1Mngx>/Lrrc23<em1Mngx> PMID:34585727
- Trpv6 (transient receptor potential cation channel, subfamily V, member 6): Ephb6/Trpv6<tm1.1Mfre>/Ephb6/Trpv6<tm1.1Mfre> PMID:21540454
- Adam2 (a disintegrin and metallopeptidase domain 2): Adam2<tm1Dgm>/Adam2<tm1Dgm> PMID:9743500
- Tpte (transmembrane phosphatase with tensin homology): Tpte<tm1Osb>/Tpte<tm1Osb> PMID:31776261
- Eqtn (equatorin, sperm acrosome associated): Eqtn<tm1Gar>/Eqtn<tm1Gar> PMID:24480441
- Cstf2t (cleavage stimulation factor, 3' pre-RNA subunit 2, tau): Cstf2t<tm1Ccma>/Cstf2t<tm1Ccma> PMID:18077340
- Arsa (arylsulfatase A): Arsa<tm1Gie>/Arsa<tm1Gie> PMID:21965315
- Izumo1 (izumo sperm-egg fusion 1): Izumo1<tm1Osb>/Izumo1<tm1Osb> PMID:15759005
- Prkaca (protein kinase, cAMP dependent, catalytic, alpha): Prkaca<tm2Gsm>/Prkaca<tm2Gsm> PMID:15340140
- Smcp (sperm mitochondria-associated cysteine-rich protein): Smcp<tm1Wen>/Smcp<tm1Wen> PMID:11940662
- Ldhc (lactate dehydrogenase C): Ldhc<tm1Erg>/Ldhc<tm1Erg> PMID:18367675
- Fkbp4 (FK506 binding protein 4): Fkbp4<tm1Dvds>/Fkbp4<tm1Dvds> PMID:15831525; Fkbp4<tm1Dvds>/Fkbp4<tm1Dvds> PMID:17307907
- Plcz1 (phospholipase C, zeta 1): Plcz1<em1Jparr>/Plcz1<em1Jparr> PMID:28694258; Plcz1<em2Jparr>/Plcz1<em2Jparr> PMID:28694258
- Rimklb (ribosomal modification protein rimK-like family member B): Rimklb<em1Matak>/Rimklb<em1Matak> PMID:33633267
- Pfn4 (profilin family, member 4): Pfn4<em1Hsc>/Pfn4<em1Hsc> PMID:35950913; Pfn4<em2Hsc>/Pfn4<em2Hsc> PMID:35950913
- Ephb6 (Eph receptor B6): Ephb6/Trpv6<tm1.1Mfre>/Ephb6/Trpv6<tm1.1Mfre> PMID:21540454
- Tmem95 (transmembrane protein 95): Tmem95<em1Beal>/Tmem95<em1Beal> PMID:32484434
- Esr1 (estrogen receptor 1 (alpha)): Esr1<tm1Ksk>/Esr1<tm1Ksk> PMID:8895349
- Catsper1 (cation channel, sperm associated 1): Catsper1<tm1Clph>/Catsper1<tm1Clph> PMID:11595941
- Kmt2e (lysine (K)-specific methyltransferase 2E): Kmt2e<tm1Apa>/Kmt2e<tm1Apa> PMID:22069496
- Garin1a (golgi associated RAB2 interactor 1A): Garin1a<em1Osb>/Garin1a<em1Osb> PMID:34714330
- Cplx1 (complexin 1): Cplx1<tm2Bros>/Cplx1<tm2Bros> PMID:17692307
- Spem2 (SPEM family member 2): Spem2<em1Smoc>/Spem2<em1Smoc> PMID:38421455
- Clgn (calmegin): Clgn<tm1Osb>/Clgn<tm1Osb> PMID:12376108
- repro3: repro3/repro3 PMID:16920728
- Pithd1 (PITH (C-terminal proteasome-interacting domain of thioredoxin-like) domain containing 1): Pithd1<tm1Ohi>/Pithd1<tm1Ohi> PMID:31915251; Pithd1<em1Osb>/Pithd1<em1Osb> PMID:31915251
- Irgc (immunity related GTPase cinema): Irgc<em1Osb>/Irgc<em1Osb> PMID:35618043
- Wipf3 (WAS/WASL interacting protein family, member 3): Wipf3<tm1Tta>/Wipf3<tm1Tta> PMID:17573773
- Inpp5b (inositol polyphosphate-5-phosphatase B): Inpp5b<tm1Nbm>/Inpp5b<tm1Nbm> PMID:11784089
- Nphp4 (nephronophthisis 4 (juvenile) homolog (human)): Nphp4<nmf192>/Nphp4<nmf192> PMID:21078623
- Slc22a14 (solute carrier family 22 (organic cation transporter), member 14): Slc22a14<em1Fjw>/Slc22a14<em1Fjw> PMID:27811987
- Catsper2 (cation channel, sperm associated 2): Catsper2<tm1Gar>/Catsper2<tm1Gar> PMID:14657366
- Ptx3 (pentraxin related gene): Ptx3<tm1Zuk>/Ptx3<tm1Zuk> PMID:12040004; Ptx3<tm1Mant>/Ptx3<tm1Mant> PMID:14998931
- Tgm4 (transglutaminase 4 (prostate)): Tgm4<tm1a(KOMP)Wtsi>/Tgm4<tm1a(KOMP)Wtsi> PMID:23341775
- Ppp3cc (protein phosphatase 3, catalytic subunit, gamma isoform): Ppp3cc<tm1.1Osb>/Ppp3cc<tm1.1Osb> PMID:26429887
- Gk2 (glycerol kinase 2): Gk2<em1Osb>/Gk2<em1Osb> PMID:30662012
- Tmprss12 (transmembrane (C-terminal) protease, serine 12): Tmprss12<em4Osb>/Tmprss12<em4Osb> PMID:32529245
- Capstert (catsper channel auxiliary subunit tau): C2cd6<tm1Jw>/C2cd6<tm1Jw> PMID:34919125
- Spata33 (spermatogenesis associated 33): Spata33<em1Osb>/Spata33<em1Osb> PMID:34446558
- 4930590J08Rik (RIKEN cDNA 4930590J08 gene): 4930590J08Rik<em1Qsh>/4930590J08Rik<em1Qsh> PMID:36331537
- Hexb (hexosaminidase B): Hexb<tm1Grv>/Hexb<tm1Grv> PMID:12617783
- repro50: repro50/repro50
- Dcst2 (DC-STAMP domain containing 2): Dcst2<em1Nino>/Dcst2<em1Nino> PMID:33871360
- Ace (angiotensin I converting enzyme): Ace<tm1Unc>/Ace<tm1Unc> PMID:9482924
- Nectin2 (nectin cell adhesion molecule 2): Nectin2<tm1Smu>/Nectin2<tm1Smu> PMID:12801998
- Pip5k1b (phosphatidylinositol-4-phosphate 5-kinase, type 1 beta): Pip5k1b<tm1Tssk>/Pip5k1b<tm1Tssk> PMID:22321832
- Ptgs2 (prostaglandin-endoperoxide synthase 2): Ptgs2<tm1Jed>/Ptgs2<tm1Jed> PMID:9346237
- Golga3 (golgin A3): Golga3<repro27>/Golga3<repro27> PMID:23495255
- Tsga10 (testis specific 10): Tsga10<em1Smoc>/Tsga10<+> PMID:32790169
- Spata3 (spermatogenesis associated 3): Spata3<em1Sbbx>/Spata3<em1Sbbx> PMID:33669425
- Efcab9 (EF-hand calcium binding domain 9): Efcab9<em1Chng>/Efcab9<em1Chng> PMID:31056283
- Rimbp3 (RIMS binding protein 3): Rimbp3<tm1Gxu>/Rimbp3<tm1Gxu> PMID:19091768
- Pltp (phospholipid transfer protein): Pltp<tm1Jia>/Pltp<tm1Jia> PMID:16467369
- Fimp1 (fertilization influencing membrane protein 1): 4930451I11Rik<em1Osb>/4930451I11Rik<em1Osb> PMID:32295885; 4930451I11Rik<em2Osb>/4930451I11Rik<em2Osb> PMID:32295885
- Dcst1 (DC-STAMP domain containing 1): Dcst1<em1Nino>/Dcst1<em1Nino> PMID:33871360
- repro2: repro2/repro2 PMID:16920728
- repro26: repro26/repro26
- Lrrc52 (leucine rich repeat containing 52): Lrrc52<tm1.1(KOMP)Vlcg>/Lrrc52<tm1.1(KOMP)Vlcg> PMID:25675513
- Adad1 (adenosine deaminase domain containing 1): Adad1<tm1Reb>/Adad1<tm1Reb> PMID:15649457
- Ros1 (Ros1 proto-oncogene, receptor tyrosine kinase): Ros1<tm1Cbm>/Ros1<tm1Cbm> PMID:8675006; Ros1<tm2Cbm>/Ros1<tm2Cbm> PMID:8675006
- Adam7 (a disintegrin and metallopeptidase domain 7): Adam7<tm1Tigm>/Adam7<tm1Tigm> PMID:26246218
- Tnfaip6 (tumor necrosis factor alpha induced protein 6): Tnfaip6<tm1Cful>/Tnfaip6<tm1Cful> PMID:12668637
- Pip5k1a (phosphatidylinositol-4-phosphate 5-kinase, type 1 alpha): Pip5k1a<tm1.1Tba>/Pip5k1a<tm1.1Tba> PMID:22321832
- Spem1 (spermatid maturation 1): Spem1<tm1Wyan>/Spem1<tm1Wyan> PMID:17426145
- Agfg1 (ArfGAP with FG repeats 1): Agfg1<tm1Jvd>/Agfg1<tm1Jvd> PMID:11711676
- Adcy3 (adenylate cyclase 3): Adcy3<tm1Drs>/Adcy3<tm1Drs> PMID:15705663
- Arhgdia (Rho GDP dissociation inhibitor alpha): Arhgdia<tm1Ytk>/Arhgdia<tm1Ytk> PMID:10498891
- Frey1 (Frey regulator of sperm-oocyte fusion 1): Frey1<em1Osb>/Frey1<em1Osb> PMID:36787362
- Grid2 (glutamate receptor, ionotropic, delta 2): Grid2<ho-Jwg>/Grid2<ho-Jwg> PMID:1689261
- Spam1 (sperm adhesion molecule 1): Spam1<tm1Tba>/Spam1<tm1Tba> PMID:12065596; Spam1<tm1Tba>/Spam1<tm1Tba> PMID:19605784
- Dnah1 (dynein, axonemal, heavy chain 1): Dnah1<ferf1>/Dnah1<ferf1> PMID:30734403
- Pgap1 (post-GPI attachment to proteins 1): Pgap1<tm1Osb>/Pgap1<tm1Osb> PMID:17711852
- swm2: swm2/swm2 PMID:16920728
- Pcsk4 (proprotein convertase subtilisin/kexin type 4): Pcsk4<tm1Mbi>/Pcsk4<tm1Mbi> PMID:9192653; Pcsk4<tm1Mbi>/Pcsk4<tm1Mbi> PMID:16371590
- Kpna4 (karyopherin subunit alpha 4): Kpna4<tm1Maoka>/Kpna4<tm1Maoka> PMID:33058343
- Gopc (golgi associated PDZ and coiled-coil motif containing): Gopc<tm1.1Tno>/Gopc<tm1.1Tno> PMID:12149515
- Pabpc1l (poly(A) binding protein, cytoplasmic 1-like): Pabpc1l<tm1.1Esel>/Pabpc1l<tm1.1Esel> PMID:22621333
- Calr3 (calreticulin 3): Calr3<tm1Osb>/Calr3<tm1Osb> PMID:21131354
- Vrk1 (vaccinia related kinase 1): Vrk1<Gt(RRR178)Byg>/Vrk1<Gt(RRR178)Byg> PMID:21277975
- Prss59 (serine protease 59): Prss59<em1Fcw>/Prss59<em1Fcw> PMID:32020604
- Fetub (fetuin beta): Fetub<tm1Wja>/Fetub<tm1Wja> PMID:23562279
- Taldo1 (transaldolase 1): Taldo1<tm1Perl>/Taldo1<tm1Perl> PMID:17003133
- Prnd (prion like protein doppel): Prnd<tm1Dwm>/Prnd<tm1Dwm> PMID:15161660; Prnp/Prnd<tm1Dwm>/Prnp/Prnd<tm1Dwm> PMID:15161660
- Izumo1r (IZUMO1 receptor, JUNO): Izumo1r<tm1a(KOMP)Wtsi>/Izumo1r<tm1a(KOMP)Wtsi> PMID:24739963
- Prss21 (serine protease 21): Prss21<tm1Tba>/Prss21<tm1Tba> PMID:18754795; Prss21<tm1Anta>/Prss21<tm1Anta> PMID:19571264
- Tex44 (testis expressed 44): Tex44<em1Sbbx>/Tex44<em1Sbbx> PMID:38750428
- Actl9 (actin-like 9): Actl9<em1Glin>/Actl9<em1Glin> PMID:33626338
- Patl2 (protein associated with topoisomerase II homolog 2 (yeast)): Patl2<tm1b(EUCOMM)Hmgu>/Patl2<tm1b(EUCOMM)Hmgu> PMID:29661911
- Glra1 (glycine receptor, alpha 1 subunit): Glra1<spd>/Glra1<spd> PMID:11076688; Glra1<spd>/Glra1<+> PMID:11076688
- Cox7b2 (cytochrome c oxidase subunit 7B2): Cox7b2<em1Smtb>/Cox7b2<em1Smtb> PMID:34326397
- Osbp2 (oxysterol binding protein 2): Osbp2<tm1Arai>/Osbp2<tm1Arai> PMID:24245814
- Gpx4 (glutathione peroxidase 4): Gpx4<tm3Marc>/Gpx4<tm3Marc> PMID:19417079; Gpx4<tm4Marc>/Gpx4<+> PMID:25922076
- Adam3 (ADAM metallopeptidase domain 3): Adam3<tm1Pmkf>/Adam3<tm1Pmkf> PMID:11319869
- Cyct (cytochrome c, testis): Cyct<tm1Jlm>/Cyct<tm1Jlm> PMID:12101247
- Agpat3 (1-acylglycerol-3-phosphate O-acyltransferase 3): Agpat3<tm1a(EUCOMM)Wtsi>/Agpat3<tm1a(EUCOMM)Wtsi> PMID:28578315
- Ambp (alpha 1 microglobulin/bikunin precursor): Ambp<tm1Kkm>/Ambp<tm1Kkm> PMID:11145954
- Hipk4 (homeodomain interacting protein kinase 4): Hipk4<tm1b(KOMP)Mbp>/Hipk4<tm1b(KOMP)Mbp> PMID:32163033
- Brwd1 (bromodomain and WD repeat domain containing 1): Brwd1<repro5>/Brwd1<repro5> PMID:18353305
- H1f7 (H1.7 linker histone): H1f7<tm1Yoni>/H1f7<tm1Yoni> PMID:16055721
- Spata46 (spermatogenesis associated 46): Spata46<tm1Itl>/Spata46<tm1Itl> PMID:27488028
- repro21: repro21/repro21
- Scarb1 (scavenger receptor class B, member 1): Scarb1<tm1Kri>/Scarb1<tm1Kri> PMID:25368174
- Actl7a (actin-like 7a): Actl7a<em1Fzh>/Actl7a<em1Fzh> PMID:32923619
- Spaca6 (sperm acrosome associated 6): Spaca6<Tg(Tyr)Bart97bCeb>/Spaca6<Tg(Tyr)Bart97bCeb> PMID:24275887; Spaca6<em1Nino>/Spaca6<em1Nino> PMID:33871360
- Glrb (glycine receptor, beta subunit): Glrb<spa>/Glrb<spa> PMID:11076688; Glrb<spa>/Glrb<+> PMID:11076688
- Atp1a4 (ATPase, Na+/K+ transporting, alpha 4 polypeptide): Atp1a4<tm1Itl>/Atp1a4<tm1Itl> PMID:21187400
- Prnp (prion protein): Prnp/Prnd<tm1Dwm>/Prnp/Prnd<tm1Dwm> PMID:15161660
- Iftap (intraflagellar transport associated protein): Iftap<tm1b(KOMP)Wtsi>/Iftap<tm1b(KOMP)Wtsi> PMID:30521625
- Lypd4 (Ly6/Plaur domain containing 4): Lypd4<em1Eyx>/Lypd4<em1Eyx> PMID:32040177
- Emc10 (ER membrane protein complex subunit 10): Emc10<tm1.2Smoc>/Emc10<tm1.2Smoc> PMID:29659949
- Ptger2 (prostaglandin E receptor 2 (subtype EP2)): Ptger2<tm2Bhk>/Ptger2<tm2Bhk> PMID:10359563; Ptger2<tm1Sna>/Ptger2<tm1Sna> PMID:10468638
- Catsperq (catsper channel auxiliary subunit theta): Tmem249<em1Osb>/Tmem249<em1Osb> PMID:36993167
- Usp2 (ubiquitin specific peptidase 2): Usp2<tm1.1Ssw>/Usp2<tm1.1Ssw> PMID:21543767
- Ccdc87 (coiled-coil domain containing 87): Ccdc87<tm1(KOMP)Vlcg>/Ccdc87<tm1(KOMP)Vlcg> PMID:29733332
- Mtmr14 (myotubularin related protein 14): Mtmr14<tm1Ckq>/Mtmr14<tm1Ckq> PMID:30412589
- Igh (immunoglobulin heavy chain complex): Igh<tm3(IGH)Vlcg>/Igh<tm3(IGH)Vlcg> PMID:30289441
- Npc1 (NPC intracellular cholesterol transporter 1): Npc1<m1N>/Npc1<m1N> PMID:16850391
- Best1 (bestrophin 1): Best1<tm2.1Web>/Best1<tm2.1Web> PMID:31201163
- Prss37 (serine protease 37): Prss37<tm1Zgwg>/Prss37<tm1Zgwg> PMID:23553430
- Cftr (CF transmembrane conductance regulator): Cftr<tm1Unc>/Cftr<tm1Unc> PMID:18325992; Cftr<tm1Kth>/Cftr<tm1Kth> PMID:18325992; Cftr<tm1Unc>/Cftr<+> PMID:17519339
- Cd9 (CD9 antigen): Cd9<tm1Bcx>/Cd9<tm1Bcx> PMID:10634790; Cd9<tm1Kudo>/Cd9<tm1Kudo> PMID:10700183
- Kcnu1 (potassium channel, subfamily U, member 1): Kcnu1<tm1Cmsa>/Kcnu1<tm1Cmsa> PMID:20138882; Kcnu1<tm1.2Clin>/Kcnu1<tm1.2Clin> PMID:21427226; Kcnu1<tm1.2Clin>/Kcnu1<tm1.2Clin> PMID:25675513
- Dnhd1 (dynein heavy chain domain 1): Dnhd1<em1Glin>/Dnhd1<em1Glin> PMID:34932939
- Mmel1 (membrane metalloendopeptidase like 1): Mmel1<tm1Ldg>/Mmel1<tm1Ldg> PMID:15121861
- Ndc1 (NDC1 transmembrane nucleoporin): Ndc1<sks>/Ndc1<sks> PMID:3220432
- Ccnyl1 (cyclin Y-like 1): Ccnyl1<tm1a(EUCOMM)Wtsi>/Ccnyl1<tm1a(EUCOMM)Wtsi> PMID:26305884
- Acrbp (proacrosin binding protein): Acrbp<tm1Wen>/Acrbp<tm1Wen> PMID:11994540
- Nos3 (nitric oxide synthase 3, endothelial cell): Nos3<tm1Weo>/Nos3<tm1Weo> PMID:11779605

Further genes annotated to more specific terms (80):
- Spata2 (spermatogenesis associated 2)
- Enkur (enkurin, TRPC channel interacting protein)
- Septin12 (septin 12)
- Cep78 (centrosomal protein 78)
- Gba2 (glucosidase beta 2)
- Ct55 (cancer/testis antigen 55)
- Pla2g3 (phospholipase A2, group III)
- Atp8b3 (ATPase, class I, type 8B, member 3)
- Spaca4 (sperm acrosome associated 4)
- Prss54 (serine protease 54)
- Reep6 (receptor accessory protein 6)
- Bcl6 (B cell leukemia/lymphoma 6)
- Lsm14b (LSM family member 14B)
- Oaz3 (ornithine decarboxylase antizyme 3)
- Tnp2 (transition protein 2)
- Sofu1 (sperm-oocyte fusion factor 1)
- Garin3 (golgi associated RAB2 interactor 3)
- Mfge8 (milk fat globule EGF and factor V/VIII domain containing)
- Garin1b (golgi associated RAB2 interactor 1B)
- Zdhhc19 (zinc finger, DHHC domain containing 19)
- Kdm3b (KDM3B lysine (K)-specific demethylase 3B)
- Lztfl1 (leucine zipper transcription factor-like 1)
- Cep128 (centrosomal protein 128)
- Adam1a (a disintegrin and metallopeptidase domain 1a)
- Csf1 (colony stimulating factor 1 (macrophage))
- Nicol1 (NELL2 interacting cell ontogeny regulator 1)
- Cst3 (cystatin C)
- Or4m1 (olfactory receptor family 4 subfamily M member 1)
- Gm773 (predicted gene 773)
- Ovch2 (ovochymase 2)
- Crisp2 (cysteine-rich secretory protein 2)
- Vdac3 (voltage-dependent anion channel 3)
- Garin2 (golgi associated RAB2 interactor 2)
- Apob (apolipoprotein B)
- Slc26a8 (solute carrier family 26, member 8)
- Tex46 (testis expressed 46)
- Nlrp2 (NLR family, pyrin domain containing 2)
- Tsks (testis-specific serine kinase substrate)
- Smap2 (small ArfGAP 2)
- Cst8 (cystatin 8 (cystatin-related epididymal spermatogenic))
- Odf1 (outer dense fiber of sperm tails 1)
- Ccdc136 (coiled-coil domain containing 136)
- Tysnd1 (trypsin domain containing 1)
- Kif9 (kinesin family member 9)
- Ly6k (lymphocyte antigen 6 family member K)
- Cylc1 (cylicin, basic protein of sperm head cytoskeleton 1)
- Misfa (mitochondrial sheath formation associated)
- B4galt1 (UDP-Gal:betaGlcNAc beta 1,4- galactosyltransferase, polypeptide 1)
- Cfap206 (cilia and flagella associated protein 206)
- Cbfa2t2 (CBFA2/RUNX1 translocation partner 2)
- Parp11 (poly (ADP-ribose) polymerase family, member 11)
- Lcn9 (lipocalin 9)
- Garin5b (golgi associated RAB2 interactor family member 5B)
- Ttc6 (tetratricopeptide repeat domain 6)
- Crisp4 (cysteine-rich secretory protein 4)
- Tex101 (testis expressed gene 101)
- Ttll5 (tubulin tyrosine ligase-like family, member 5)
- Mirc33
- Spesp1 (sperm equatorial segment protein 1)
- Sec23ip (Sec23 interacting protein)
- Txnrd3 (thioredoxin reductase 3)
- Gm128 (predicted gene 128)
- Armc12 (armadillo repeat containing 12)
- Ahr (aryl-hydrocarbon receptor)
- Csl (citrate synthase like)
- Pfn3 (profilin 3)
- Glipr1l1 (GLI pathogenesis-related 1 like 1)
- Garin4 (golgi associated RAB2 interactor family member 4)
- Arrdc5 (arrestin domain containing 5)
- Dkkl1 (dickkopf-like 1)
- Cfap97d1 (CFAP97 domain containing 1)
- Zan (zonadhesin)
- Pmis2 (PMIS2 transmembrane protein)
- Fer1l5 (fer-1 like family member 5)
- Iqcn (IQ motif containing N)
- Fyn (Fyn proto-oncogene, Src family tyrosine kinase)
- Prss55 (serine protease 55)
- Plcd4 (phospholipase C, delta 4)
- Iqcf1 (IQ motif containing F1)
- Garin5a (golgi associated RAB2 interactor 5A)

Identifier: MP:0000242
Parent terms: is a abnormal fertilization
Child terms with annotated genes: impaired acrosome reaction (39); decreased fertilization frequency (67); impaired sperm penetration of zona pellucida (26); impaired sperm-egg recognition (35); failure of sperm-egg fusion (5)
